ZBTB17 (Homo sapiens): relations recorded in MSigDB transcription factor motif sets

ZBTB17 has its expression controlled by LEF1; MAZ; MEIS1; MYB; NRF1; POU3F2; PPARA [PMID 19710929]; SP1; STAT3; ZBTB14.